Organism: Homo sapiens
Source: Harmonizome dataset GO Biological Process Annotations 2025
Set type: biological process
Association: gene-biological process associations from curated gene annotations
Measurement: association by literature curation

Genes (56):
PRM2, NUMA1, PDCD6IP, CDKN2A, REEP4, REEP3, PYGO2, LMNB1, RPS19, WBP2NL, CEP55, DMPK, SYNE1, CHMP2A, RNF103-CHMP3, CHMP1B, IRAG2, TOR1A, CHMP2B, NUP93, TMEM201, LEMD2, USP36, CHMP4C, NUP205,
NDC1, H1-7, VPS4A, CHMP7, TNP1, CHMP1A, NUP133, NUP35, AGFG2, CHMP4B, TMEM170A, DES, ACTR6, TPR, AGFG1, PITPNB, CTDNEP1, VPS4B, WEE2, LMNB2, SEH1L, CHMP5, ATXN7, CHMP6, NUP155,
NUP98, WDR73, BIN1, PYGO1, LMNA, NUP54

Gene list: nucleus organization
A process that is carried out at the cellular level which results in the assembly, arrangement of constituent parts, or disassembly of the nucleus. (Gene Ontology, GO_0006997)
Link: http://amigo.geneontology.org/amigo/term/GO:0006997
